Organism: Mus musculus
Source: miEAA, GO Annotations indirect mature

microRNAs (10):
mmu-miR-452-3p, mmu-miR-2861, mmu-miR-223-3p, mmu-miR-743a-3p, mmu-miR-3473c, mmu-miR-691, mmu-miR-743b-3p, mmu-miR-3104-3p, mmu-miR-344f-5p, mmu-miR-3091-3p

microRNA set: response to biotin (GO:0070781)
